CHCHD3 (coiled-coil-helix-coiled-coil-helix domain containing 3)
Homo sapiens, ChEA3 tissue library, endocrine glands

Content: genes co-expressed with the factor in samples of this tissue

Co-expressed genes (300):
P4HA3, FKBP14, PPP2R1B, FAM180A, ARMC10, USP38, STIL, LYSET, NUCLEOLINP1, ATP7A, OPRK1, CHRM2, SLC61A1, ZNF175, CHEK2, ZNF584, NOM1, ZNF440, SPC24, ALDH8A1, GCC1, MTX1, GMEB1, WDR62, AAR2,
RINT1, ZNF845, SLC23A3, CTD-2301A4.1, ZNF551, RP11-522B15.6, SRRD, ADGRG4, WASL, RP11-606M12.1, CYP4F22, UTS2B, TBPL2, KCNC2, SCHIP1, DCC, RP11-69M1.3, RP11-560G2.2, DUXAP7, TUBBP1, TFIP11, GFRAL, COMMD3-BMI1, RP11-404O13.4, RP11-209A2.1,
ZDHHC12, RP11-280O24.3, RP11-745A24.2, CD2BP2, CTC-512J14.7, RP11-254B13.4, CLDN12, POLR2D, GGTA1P, FAM174C, RP11-353H3.1, B3GNT4, TACR2, PIGW, RP11-475C16.1, B9D1, GRIA3, CREB5, ARSB, RRM2, EXOSC10, RAB33B, STAG1, CACNB4, RPSAP75,
IL1RAP, PAG1, SF3B6, FDPSP8, ZNF492, GADD45G, MAPK8IP2, CHL1, DHRS7B, TLR6, FAM216A, MRPL24, VMAC, HSD3B7, RPS6KB1, DR1, C4BPA, PLD6, TUBB2A, DIAPH3, SHOX2, CTD-2184D3.1, MICOS13, GPATCH1, RP11-503N18.5,
GATC, KLF4, HNRNPA1P40, LRRC58, NUP58, RP11-465B22.3, CACNA1G, EIF5A2, DHX36, ATP1B4, STAC2, SLC38A9, GADL1, MTCO1P14, POLR2K, ZNF367, UFM1, HMGB1P14, NDUFA8, RPL29P19, TMIGD2, BIRC5, METTL2B, SMC5, RP11-124D2.7,
MORC3, MTHFD2L, KLRG1, RBM18, FANCB, HASPIN, CACNA1F, ATAD2, RP11-134G8.6, MIMS1, GPR12, RBM24, MIS12, SSR2, RPL13P12, PVR, SYT9, MRPS9, PTK6, DHX29, GOLGA6L22, ENTREP3, DDX11, RFX2, RP4-814D15.1,
PLEK2, C4orf46, CD180, DAMA-236L13.20, TRPM8, DTL, TBC1D27P, GNG12, SCML4, RPLP0P2, ZNF90P1, TAF9, ARL5B, CKS1BP3, DGUOK, RPL21P121, PSMA1, KIAA2012, DNA2, HPSE, PLK4, RASAL2, DNASE1L3, NALF1, EIF4E2,
MTND4P32, WNT16, ATP6V1D, RPSAP13, DCAF13, CCDC167, DPY19L2P2, ZNF321P, WASH2P, NEU1, GAS2L3, ATP6V0D1, RP11-386I23.1, WDR47, SYDE2, MAGEC2, FLAD1, ZNF35, MYB, ZNF887P, ZNF215, EZH2, RP5-994D16.11, ZNF684, DADB-127H9.10,
OR2L1P, TWSG1, SET, NCAPG2, VKORC1L1, WDR49, PPP1R14A, CTD-2269E23.2, OAS1, ONECUT2, TFRC, SLC25A33, YWHAG, RPL7AP65, VAPA, DNAJC7, DUTP2, RLF, KRTAP19-1, RP11-224O19.4, GLMP, HELLS, GPNMB, AKAP8P1, CYCS,
MSANTD1, NCR3LG1, RNASEH2C, MAGEA12, SOCS4, LYRM7, CTD-2410N18.5, ARMH4, TMED5, GNG11, CDC25C, RP11-45M22.4, KYAT1, PDE12, CTD-2545G14.7, OSTC, RPL23AP30, ZNF425, RP11-575G13.2, RP3-370M22.8, ZNF878, CLNS1AP1, WDR89, ATP6V1B2, CHRM4,
RBM28, RPSAP35, UBE2S, MYT1L, CYCSP39, MRPL14, OCLM, YES1, RP11-393I2.2, DNAJC24, E2F1, BNIP3P38, RBL1, GPRASP3, DYRK3, WDR54, CD70, RP11-392O18.2, RPL12P24, CENPQ, RPP30, GLA, MTPN, MAGEA1, DSCR4,
VMA21, SGPP1, KPNA4, IFRD1, CTBP2P8, PAGE2, COX6A1P2, CA14, ZNF7, RP11-959I15.1, RP3-407E4.4, CACTIN, TMEM67, CDK2, TMEM38B, CDC42, CDC25A, GCNT1P2, STX3, ODC1, HACD2, COMMD9, DCAKD, RTL8C, CBL
